Transcription factor: FOXR2 (forkhead box R2)
Species: Homo sapiens
Database: ChEA3 tissue library, endocrine glands
Content: genes co-expressed with the factor in samples of this tissue

Co-expressed genes (300):
NXF2, OR8B4, AP002414.1, CABS1, MCRIP2P1, OR8A2P, RP11-336F14.1, RP11-278J20.2, AP001342.1, RP11-301G23.1, RP1-290F12.3, RGS21, TCP11X2, NCKAP5, RP11-415I12.2, OR2P1P, OR10D3, MTND1P17, RP11-275A14.1, OR12D2, PPP4R3C, FLYWCH1P1, GABRR1, EDIL3, OR51B5,
CSN1S2AP, APCDD1L, RP11-566K19.11, BSNDP3, OR8B1P, OR8C1P, ARSI, UGT1A8, OR1AA1P, RP11-25J3.2, METTL8P1, PABPC1P2, OR51B3P, GRAMD4P2, PANX3, RP11-301G19.2, RP11-566K19.8, RP11-353J17.3, OR8D1, TWF1, MRPL45P1, SNX18P10, ACTBL2, NXF2B, SYNJ2,
OR51I1, WFDC13, ADAMTS20, ARB2BP, RP11-401G5.1, HTR2C, DRD3, PDE1C, MTCO1P30, ODAD2, MTCO1P7, OR8B8, DOCK11P1, UBA6, OR8A1, MAGEB2, VENTXP3, AC009133.23, RP11-35D5.4, ADGRL4, OR12D3, SNX18P9, OR2N1P, OR8X1P, ITCH,
PATE3, RP11-85D18.1, SEC23A, OR8G1, DNAAF11P1, INHBA, OR51B2, MICAL2, MKX, CH17-39B16.2, RP13-619I2.2, THSD4, GPC6, H1-1, RARS1, CTD-2336H13.1, RP1-21O18.3, MAGEB16, ZNF75BP, FAM216B, OR8F1P, ATG3P1, RTTN, AC104389.31, OR8B9P,
RP11-428P16.3, AC134915.1, AACSP1, ADAMTS5, PTGFR, FAR2P1, IL5, ANKRD20A7P, GLYATL1P2, RP11-356I18.1, OR51AB1P, KRT8P3, CTAG2, TBX20, COL12A1, TNFSF11, PSAT1P3, TNC, SMOC1, OR8G3, RP11-608O8.2, FANCD2P2, PHLDA1, ZMYM1, OR51B4,
UGT1A13P, RP11-780M14.1, OR2J2, NFYAP1, RP11-810K23.6, LMAN1, SLC25A15P4, TMPRSS11GP, RP4-633I8.3, SLC4A7, COL7A1, SCN2A, CNBD1, GALNT5, NETO1, MAGEB18, DPPA3P3, OR8B2, RP11-449H3.2, RP1, NF1P6, RPL41P2, RP11-460B17.1, RP11-100E13.3, CH17-38B12.4,
USP24P1, PAPPA, MMP13, IL1B, POLR2MP1, H2BC13, AC073464.6, RP11-59K5.1, NF1P1, NPBWR1, OR51A10P, ITGA5, NENFP3, RP11-345K9.3, MTCO3P7, CA9, BNIP3P4, SPATA31C2, SPOCK1, CXCL6, AC007253.1, DNAJB3P, STATH, KIF2C, ARIH2P1,
AC126365.1, RP11-350E12.6, CALU, RNF175, RP11-366I13.3, RP11-601H16.1, DCAF8L1, EMC1, ANGPTL2, RP11-536C10.26, TRPC4, RP11-344E13.1, ATP2B1, RP11-46I1.2, OR2AL1P, IFIT6P, CTSLP8, RP11-1E11.1, WNT5A, MAGEA11, ARSJ, OR8B3, UGT1A10, DEPDC1, OR8B12,
IGHV1OR15-6, HTN3, GOT2P1, P3H1, SNX18P4, RP11-526D8.7, KAZALD1, KRT79, R3HDM2P1, H3C8, AC103563.3, RIMBP3C, RPS3AP24, SOX5P1, AL589743.1, RP11-244H18.4, POTEI, SLC17A9, FKBP10, KNTC1, NAA11, HOXB9, GMNC, RP11-156P1.2, TGIF2LY,
PLOD1, FAT1, RP11-578F21.2, SEMA3A, AC012497.2, OR51K1P, INTS6P1, RP11-525E9.1, LYPD8, TOX2, F3, CSN3, CDH13, TOPORSLP, RASSF8, RP11-551G24.2, ERO1A, ADAMTS6, GPR151, XAGE1B, NDC1, POTEF, RP11-553L6.3, HNRNPA1P71, SPATS1,
RP11-1E11.2, PI15, PDCD1LG2, NF1P2, BP-2171C21.6, GTF2IP2, GBA3, SNX18P25, SEC24D, MME, H2BC9, PHF2P2, RP11-75A9.3, SLC5A4, RP11-556O9.4, C3orf80, AC093084.1, NF1P11, MYOCD, RP11-598P20.3, WDR36, SLITRK1, OR13C6P, EIF4EP4, SERPINB3,
PATE1, AHNAK2, KDELR3, LA16C-60H5.7, TRAM2, RP11-339A11.1, ZP4, PRUNE2, H2AC13, UGT1A5, ANKRD20A8P, ZNF217, COL5A2, COX5AP2, POPDC3, RUNX2, DSPP, GTF2IP3, RP11-325P15.1, ZNF849P, MC4R, SOD2P1, ANKRD28, EIF1AXP2, COL5A1
